# DOK2

Organism: Homo sapiens
Source: Harmonizome dataset Pathway Commons Protein-Protein Interactions
Set type: interacting protein
Association: protein-protein associations from low-throughput or high-throughput protein-protein interaction data
Measurement: association by data aggregation

docking protein 2, 56kDa. The protein encoded by this gene is constitutively tyrosine phosphorylated in hematopoietic progenitors isolated from chronic myelogenous leukemia (CML) patients in the chronic phase. It may be a critical substrate for p210(bcr/abl), a chimeric protein whose presence is associated with CML. This encoded protein binds p120 (RasGAP) from CML cells. [provided by RefSeq, Jul 2008] (NCBI Entrez Gene Database, 9046)

Genes (215):
EIF2AK4, BRAF, GSK3A, PIP4K2C, PTK2, SACK1A, ANAPC5, PRKD2, KIT, TNIK, RPS6KA3, EPHB2, BMP2K, ATP5F1A, HRNR, TYK2, TGFBR1, DNAJB11, MARK2, JAK1, KIFBP, MAPK9, ALPK3, SPOP, PKN1,
IL2RB, CAMK2G, PRKAB1, TANK, RAF1, IL2RA, PTK2B, GAPVD1, NCK1, NTRK1, ATAD3B, ADK, UBC, DCTPP1, FER, PLK4, RASA1, IL2RG, G3BP1, CFLAR, LCK, GAK, NCK2, TEC, BRD4,
ANAPC7, LYN, MELK, NEK11, ULK3, MAPK14, CDK2, AP2M1, EIF2AK1, ACTB, TAOK3, WEE1, LSM14A, PKMYT1, CAD, SLK, TAOK1, ACOX3, CSNK2A1, AZI2, PSMD10, PDHA1, MAP3K11, NQO2, MARK4,
PAK4, STK16, SRC, PRKCQ, SYK, ACVR2B, ZNRD2, MLLT1, CCNH, PDE4A, PRKAA1, MTOR, AP2A1, EGFR, DYRK1A, SSB, PTPN18, ALDOA, CDK5, AURKA, PRKCD, BRD3, CDK13, HSPA4L, TNFRSF14,
BMPR1A, ADCK1, DOK1, PKN3, AURKB, CDK7, NEK9, IKZF3, MARK1, RET, CAMKK2, GSK3B, FGFR1, CSNK2B, PRKAB2, RPS6KA1, CSNK1A1, ABL1, INPPL1, IL2, TNK2, ACTN4, RAB10, SPEG, HIPK1,
ATF2, MAPK1, AAK1, FRYL, EPHB4, CSNK2A2, SIK2, ATP5F1C, SEC16A, TMEM94, CSNK1G3, COQ8A, DDR1, PRKCA, FYN, SHC1, INPP5D, KRAS, MAP2K2, IL4R, MNAT1, MAP3K3, AP2B1, NLK, ANP32A,
TBKBP1, PDPK1, EIF3J, JAK2, MAP4K5, ANXA2, SIK3, CSNK1D, JAK3, AFF4, CSK, NRAS, LIMK2, HRAS, CDK9, TESK2, ANGPT4, ACVR1B, RAC1, EPHB1, GFPT1, CDK12, CDK1, PRKCB, RIPK2,
MAPK6, ATP5F1B, TMX1, MAPK3, MAP3K4, ANGPT1, YES1, SRRM2, AHRR, CAMK2B, TUBA1B, RPS6KA2, C2CD5, PRKDC, EPO, HSP90AB1, POT1, PXN, MAP4K2, BTK, ABL2, TEK, TBK1, LIMK1, CDC42,
MARK3, DCK, HCK, CSNK1E, GRAMD1A, ACVR1, CLK1, ASF1B, TNK1, MAP3K2, CAMK2D, TTN, ARAF, HNRNPU, ADAM28

Link: http://www.ncbi.nlm.nih.gov/gene/9046
